Organism: Gallus gallus
Source: Gene Ontology annotations
Aspect: biological process
Evidence codes: IEA electronic annotation

Genes annotated directly: involved in, IEA (5):
SLC5A10, SLC5A9, SLC45A2, SLC5A3, FDFT1

Further genes annotated to more specific terms (22):
A0A8V0X5D3, A0A8V0ZCX9, HNF1A, LOC101751878, LOC112530906, LOC769554, PDZK1IP1, SLC2A1, SLC2A11, SLC2A11L1, SLC2A11L4, SLC2A11L5, SLC2A12, SLC2A14, SLC2A2, SLC2A5, SLC2A8, SLC2A9, SLC2A9L, SLC45A1, SLC5A1, ZDHHC7

GO term: hexose transmembrane transport
The process in which hexose is transported across a membrane. Hexoses are aldoses with a chain of six carbon atoms in the molecule.
Identifier: GO:0008645
Parent terms: is a monosaccharide transmembrane transport
Child terms with annotated genes: fructose transmembrane transport (9); galactose transmembrane transport (3); mannose transmembrane transport (1); hexose import across plasma membrane (19); D-glucose transmembrane transport (22)
